# Nr4a3 (nuclear receptor subfamily 4, group A, member 3)

Organism: Mus musculus
Source: DoRothEA, low-confidence levels D and E
Confidence scale: A (highest, curated) to E (lowest, predicted from motifs or co-expression)

Confidence E, negative mode of regulation (1):
Pparg

Confidence E, positive mode of regulation (134):
- Slc7a5 (solute carrier family 7 (cationic amino acid transporter, y+ system), member 5)
- Gpr3 (G-protein coupled receptor 3)
- Ppp2ca (protein phosphatase 2 (formerly 2A), catalytic subunit, alpha isoform)
- Arid5b (AT-rich interaction domain 5B)
- Creb5 (cAMP responsive element binding protein 5)
- Coq10b (coenzyme Q10B)
- Nr4a1 (nuclear receptor subfamily 4, group A, member 1)
- Slc25a25 (solute carrier family 25 (mitochondrial carrier, phosphate carrier), member 25)
- Homer1 (homer scaffolding protein 1)
- Slc19a2 (solute carrier family 19 (thiamine transporter), member 2)
- Bhlhe40 (basic helix-loop-helix family, member e40)
- Il6 (interleukin 6)
- Crispld2 (cysteine-rich secretory protein LCCL domain containing 2)
- Adamts1 (ADAM metallopeptidase with thrombospondin type 1 motif 1)
- Cdkn1a (cyclin dependent kinase inhibitor 1A)
- Eif4a3l1 (eukaryotic translation initiation factor 4A3 like 1)
- Bdkrb2 (bradykinin receptor, beta 2)
- Rnf122 (ring finger protein 122)
- Atp1b3 (ATPase, Na+/K+ transporting, beta 3 polypeptide)
- Zbtb21 (zinc finger and BTB domain containing 21)
- Fam131a (family with sequence similarity 131, member A)
- Cd83 (CD83 antigen)
- Nudt22 (nudix hydrolase 22)
- Rab20 (RAB20, member RAS oncogene family)
- Rcan1 (regulator of calcineurin 1)
- Csrnp1 (cysteine-serine-rich nuclear protein 1)
- Nr4a2 (nuclear receptor subfamily 4, group A, member 2)
- Cth (cystathionine gamma lyase)
- Nap1l5 (nucleosome assembly protein 1-like 5)
- Srf (serum response factor)
- S1pr3 (sphingosine-1-phosphate receptor 3)
- Serpine1 (serine (or cysteine) peptidase inhibitor, clade E, member 1)
- Rbks (ribokinase)
- Foxf1 (forkhead box F1)
- Egr3 (early growth response 3)
- Rgs2 (regulator of G-protein signaling 2)
- 4930544D05Rik (RIKEN cDNA 4930544D05 gene)
- Adamts4 (ADAM metallopeptidase with thrombospondin type 1 motif 4)
- Tamalin (trafficking regulator and scaffold protein tamalin)
- Sptssa (serine palmitoyltransferase, small subunit A)
- Gpr4 (G protein-coupled receptor 4)
- Pde4d (phosphodiesterase 4D, cAMP specific)
- Dnajb5 (DnaJ heat shock protein family (Hsp40) member B5)
- Xkr8 (XK related 8)
- Egr1 (early growth response 1)
- Avpi1 (arginine vasopressin-induced 1)
- Srgn (serglycin)
- Ndel1 (nudE neurodevelopment protein 1 like 1)
- Tiparp (TCDD-inducible poly(ADP-ribose) polymerase)
- Zc3h12a (zinc finger CCCH type containing 12A)
- Pex11b (peroxisomal biogenesis factor 11 beta)
- Cbarp (calcium channel, voltage-dependent, beta subunit associated regulatory protein)
- Sele (selectin, endothelial cell)
- Tsc22d2 (TSC22 domain family, member 2)
- Areg (amphiregulin)
- Noct (nocturnin)
- Rbm24 (RNA binding motif protein 24)
- Egr2 (early growth response 2)
- Tmem101 (transmembrane protein 101)
- Nfil3 (nuclear factor, interleukin 3, regulated)
- Apold1 (apolipoprotein L domain containing 1)
- Akap12 (A kinase anchor protein 12)
- Jmjd6 (jumonji domain containing 6)
- Gem (GTP binding protein overexpressed in skeletal muscle)
- Mapk1ip1 (mitogen-activated protein kinase 1 interacting protein 1)
- Dusp4 (dual specificity phosphatase 4)
- Trp53inp2 (transformation related protein 53 inducible nuclear protein 2)
- Dlc1 (deleted in liver cancer 1)
- Pdlim3 (PDZ and LIM domain 3)
- Pde4b (phosphodiesterase 4B, cAMP specific)
- Josd1 (Josephin domain containing 1)
- Arid5a (AT-rich interaction domain 5A)
- Usp2 (ubiquitin specific peptidase 2)
- Chd1 (chromodomain helicase DNA binding protein 1)
- Thbs1 (thrombospondin 1)
- Zbtb3 (zinc finger and BTB domain containing 3)
- Ngf (nerve growth factor)
- Abl1 (Abl proto-oncogene 1, non-receptor tyrosine kinase)
- Nfkbid (nuclear factor of kappa light polypeptide gene enhancer in B cells inhibitor, delta)
- Zfp212 (Zinc finger protein 212)
- Hbegf (heparin-binding EGF-like growth factor)
- Kdm6b (KDM1 lysine (K)-specific demethylase 6B)
- Dusp8 (dual specificity phosphatase 8)
- Usp36 (ubiquitin specific peptidase 36)
- Heyl (hairy/enhancer-of-split related with YRPW motif-like)
- Idi1 (isopentenyl-diphosphate delta isomerase)
- Fosb (Fos B proto-oncogene, AP-1 transcription factor subunit)
- Atf3 (activating transcription factor 3)
- Maff (Maf bZIP transcription factor F)
- Tnfaip6 (tumor necrosis factor alpha induced protein 6)
- Ppargc1a (peroxisome proliferative activated receptor, gamma, coactivator 1 alpha)
- Mn1 (Mn1 proto-oncogene, transcriptional regulator)
- Abra (actin-binding Rho activating protein)
- Oxld1 (oxidoreductase like domain containing 1)
- Naf1 (nuclear assembly factor 1 ribonucleoprotein)
- Prkar1a (protein kinase, cAMP dependent regulatory, type I, alpha)
- B3gnt5 (UDP-GlcNAc:betaGal beta-1,3-N-acetylglucosaminyltransferase 5)
- Filip1l (filamin A interacting protein 1-like)
- Ccl2 (C-C motif chemokine ligand 2)
- Rasip1 (Ras interacting protein 1)
- Has1 (hyaluronan synthase 1)
- Klhl15 (kelch-like 15)
- Fosl2 (fos-like antigen 2)
- Tpm4 (tropomyosin 4)
- Alkbh4 (alkB homolog 4, lysine demethylase)
- Ccnh (cyclin H)
- Mapre1 (microtubule-associated protein, RP/EB family, member 1)
- Med18 (mediator complex subunit 18)
- Eif4a3l2 (eukaryotic translation initiation factor 4A3 like 2)
- Gprc5a (G protein-coupled receptor, family C, group 5, member A)
- Skil (SKI-like proto-oncogene)
- Dyrk3 (dual-specificity tyrosine phosphorylation regulated kinase 3)
- Ptp4a1 (protein tyrosine phosphatase 4a1)
- Trafd1 (TRAF type zinc finger domain containing 1)
- Map10 (microtubule-associated protein 10)
- Mat2a (methionine adenosyltransferase 2A)
- Fosl1 (fos-like antigen 1)
- Ptgs2 (prostaglandin-endoperoxide synthase 2)
- Crem (cAMP responsive element modulator)
- Dusp5 (dual specificity phosphatase 5)
- Lrrc10b (leucine rich repeat containing 10B)
- Stard4 (StAR related lipid transfer domain containing 4)
- Chmp1b (charged multivesicular body protein 1B)
- Sox17 (SRY (sex determining region Y)-box 17)
- Lats2 (large tumor suppressor 2)
- Uap1 (UDP-N-acetylglucosamine pyrophosphorylase 1)
- Casp9 (caspase 9)
- Mapk1ip1l (mitogen-activated protein kinase 1 interacting protein 1-like)
- Plpp6 (phospholipid phosphatase 6)
- Sh3bp5 (SH3-domain binding protein 5 (BTK-associated))
- Arc (activity regulated cytoskeletal-associated protein)
- Myadm (myeloid-associated differentiation marker)
- Eif4a3 (eukaryotic translation initiation factor 4A3)
- Itprip (inositol 1,4,5-triphosphate receptor interacting protein)
